# NCI-H2170

Organism: Homo sapiens
Source: Enrichr library DepMap WG CRISPR Screens Sanger CellLines 2019
Set type: genes whose CRISPR knockout reduces the fitness of a cancer cell line
Resource: https://depmap.org/

Genes (414):
HMGB3, ZNF479, NOC3L, VPS52, CHCHD3, AIRIM, TNNC2, OIP5, BRAT1, POU5F1, RTEL1, MPRIP, NOL11, YIPF5, PRKACG, PTP4A1, ADH5, YWHAE, ZNF486, NAA25, SPRR2G, GTF3C4, DNAJA1, RRP36, CEP55,
MMS19, ATP5PD, SEC61B, GET3, IDI1, FBLIM1, MED29, STXBP3, CDIN1, SPRR1B, TMEM216, NOP9, HNRNPA1, NOC4L, NACA, RPAIN, FAM91A1, MRPL17, TIPRL, SKP2, SLC4A7, LSM10, CDCA5, RBM10, FANCM,
SFTA2, KRTAP10-3, IREB2, FAR2, TIGD4, LGALS9, SRSF6, COX6A1, BTF3, CAP1, DDX1, VPS37A, NOP2, BAP1, CFAP20, XRCC3, KRTAP4-7, TLK2, TAFAZZIN, ZNF468, CDK5RAP3, H2AC12, DIDO1, EIF4G1, MED26,
ATXN2L, RALBP1, ACTR3C, VRK1, COX19, CAMLG, HSP90B1, PCM1, ABHD17A, IDH3A, SCAP, ANLN, TELO2, PIGC, ANKRD34B, NRAS, CRIPTO, HGS, KIF20A, SYNCRIP, MRPL37, JMJD6, CEP192, TADA2B, UBA3,
CYB5R4, NDUFA13, RTCB, TRMT10C, TMEM242, ARMC10, FOXM1, FABP5, FDPS, BNIP3, PAXBP1, C12orf75, HAP1, BTF3L4, SLC25A38, CNOT4, TOE1, BOLA3, PYURF, SLC25A5, H2BC12, ABCF2, SNRPC, TAF5, CNTN1,
PTMA, SRP14, PA2G4, CDC25B, MYBL2, PFN1, CSTF2, MCMBP, ZNF212, TFDP1, PGK1, ABRAXAS1, WAC, PDSS1, ZMAT2, PIK3C3, STX4, ZNF285, ASCC3, HYOU1, WDR24, MRPS17, TUBG2, SNRNP48, KRT86,
LCE5A, ATP5PB, SLC2A1, CCNC, ERBB3, PSMG2, FAM204A, PPIE, GART, ITM2B, ISY1-RAB43, UROD, PTMS, NAA38, NADK, GAPDH, KRTAP19-6, ADAR, PIN4, BORA, RTRAF, CPSF4, BRI3BP, TTF1, IPO7,
PPRC1, MRGBP, ATL2, ALG10B, THG1L, BRI3, EP400, FECH, MAFG, HNRNPM, DDX51, NDUFB6, CAD, DPPA3, NDUFA6, GRAP, RANBP3, TTF2, POT1, KANSL1, EIF1AY, ACIN1, FPGS, KAT5, CENPT,
TKT, GTF2H4, CTAGE9, UQCRQ, CDK12, MRPS22, EEF1G, CCDC144A, SUGT1, PCNP, SCG5, ATP5F1C, TADA3, DENND10, SOFU1, GLRX3, PRB1, GLE1, TSHB, TRPM7, RHOA, AARS2, IST1, MAP1LC3B, GMNN,
E4F1, RFK, COX10, TSLIG3B, TMEM92, KRTAP4-8, ATP5PF, UBE2S, SHC1, DOHH, DNMT1, GTF2IRD2B, USP7, NDUFA8, INTS5, SFSWAP, YY1, RPL36AL, AMY1B, RWDD4, KRTAP12-4, SEC16A, SMIM3, KRTAP5-8, WDR7,
FTSJ3, ZRANB2, DRD5, BAK1, SVBP, PGAM1, MIS18BP1, BCL2L12, VMA12, CNTNAP3B, ST3GAL1, PRAC1, RLIM, NDOR1, RFC1, TMEM167A, POU5F1B, AK2, DDX3X, SOD2, CMTR1, XCL1, CTPS1, KAT2A, UQCR11,
TCERG1, KISS1, CELSR2, OGDH, TACC3, DEFB114, GZMA, PTTG2, RNF4, SGF29, CWC25, FRG2C, RAP1B, ACO2, RAB10, MCPH1, NUMA1, UQCRC1, RPRD1B, ASIC1, CCDC174, NDUFAF1, TMEM258, KLF5, WDR73,
EIF4G2, USP8, NELFE, CENATAC, CHD4, ORMDL2, FAM168A, KIAA2013, CTDSPL2, PPP1R15B, STARD7, UQCR10, KCNJ3, ZFR, TRIM37, NSMCE4A, TVP23C-CDRT4, PRAMEF11, PRP4K, ARPC3, RRAGA, CNOT9, CFLAR, NASP, SUCLA2,
TTC19, QRSL1, SART1, CHORDC1, TSEN2, ERBB2, KIF18B, CSTF1, TPI1, EEF2KMT, MED8, ZMAT5, DDX42, DNAJC9, ENSA, PPP4R2, AMD1, LMNB1, RB1CC1, LCE6A, TRA2B, VTI1B, RGPD2, CCNB1, BUD13,
CTAG1B, ATP5MC1, IER3IP1, RMI1, SCGB1C1, PDCL2, DHX33, TAF2, GNB1L, VPS35, EAPP, MAPRE1, NFYB, CDCA2, CXCL2, CDAN1, PRKRA, GTF3C3, WDR46, KATNB1, RBM6, CLDND2, NMT1, HSPD1, PPAN-P2RY11,
ZNF705G, XPOT, COQ4, BRD8, WBP1, CIAO2A, KIAA1143, CYCS, UTP23, VPS16, SMS, WAPL, HIGD2A, LGALS9C, VCF2, HYDIN, ZRSR2, MYL12A, PSMC5, PIK3CA, REM1, GOT2, CMC1, ICE2, LSM12,
AZIN1, AKTIP, PRRC2C, ZNF705D, INTS12, CLASRP, SRPRB, MRPL4, CRLS1, MED12, TGFBR1, COXFA4, TIMCC, NOTCH2NLA
